RNA polymerase II intronic transcription regulatory region sequence-specific DNA binding
Mus musculus, Gene Ontology annotations

Binding to an RNA polymerase II intronic DNA sequence that regulates the transcription of the transcript it is contained within.

Identifier: GO:0001162
Parent terms: is a RNA polymerase II transcription regulatory region sequence-specific DNA binding; is a intronic transcription regulatory region sequence-specific DNA binding
Aspect: molecular function
Evidence codes: IDA direct assay; IEA electronic annotation; ISO sequence orthology

Genes annotated directly (10):
- Hsf1 (heat shock factor 1): enables, ISO; IEA
- Hsf2 (heat shock factor 2): enables, ISO; IEA
- Ncoa2 (nuclear receptor coactivator 2): enables, IDA PMID:24550004
- Pou5f1 (POU domain, class 5, transcription factor 1): enables, IDA PMID:17938240
- Rxra (retinoid X receptor alpha): enables, IDA (has input Dbi) PMID:12015306
- Smyd3 (SET and MYND domain containing 3): enables, IDA PMID:23752591
- Tbx1 (T-box 1): enables, IDA PMID:16556915
- Vax1 (ventral anterior homeobox 1): enables, IDA PMID:15905411
- Vax2 (ventral anterior homeobox 2): enables, IDA PMID:15905411
- Zc3h8 (zinc finger CCCH type containing 8): enables, IDA PMID:12077251
